Organism: Xenopus tropicalis
Source: Gene Ontology annotations
Aspect: biological process
Evidence codes: IBA biological aspect of ancestor; IEA electronic annotation

Genes annotated directly (1):
- vamp7: acts upstream of or within, IEA | involved in, IBA

Genes annotated directly: involved in, IBA (18):
- stx7 (syntaxin 7)
- vamp3
- syt4 (synaptotagmin 4)
- tsnare1 (t-SNARE domain containing 1)
- stx16 (syntaxin 16)
- syt7 (synaptotagmin 7)
- stx3 (syntaxin 3)
- vamp8
- vamp2
- stx1a (syntaxin 1A)
- LOC100496796 (synaptotagmin-4)
- gosr2 (golgi SNAP receptor complex member 2)
- syt11 (synaptotagmin 11)
- stx4 (syntaxin 4)
- stx12 (syntaxin 12)
- vamp1
- gosr1 (golgi SNAP receptor complex member 1)
- stx5 (syntaxin 5)

Further genes annotated to more specific terms (27):
atp13a2, bet1, chrna2, LOC100491227, pikfyve, prrt2, rab32, rab34, rab38, rab7a, rubcnl, sec22b, snap23, snap25, snap29, stx1b, stx2, tgfbrap1, uso1, uvrag, vps41, vps8, vti1a, vti1b, yipf4,
yipf7, znf385b

GO term: vesicle fusion
Fusion of the membrane of a transport vesicle with its target membrane.
Identifier: GO:0006906
Parent terms: is a vesicle organization; is a organelle membrane fusion; part of vesicle-mediated transport
Child terms with annotated genes: endosomal vesicle fusion (3); SNARE complex assembly (5); vesicle fusion with Golgi apparatus (7); autophagosome-lysosome fusion (2); autophagosome-endosome fusion (1); phagosome-lysosome fusion (6); vesicle fusion to plasma membrane (8)
